Organism: Homo sapiens
Source: miEAA, NPInter precursor

microRNAs (2):
hsa-mir-196a-2 hsa-mir-98

microRNA set: LOC400043
